Organism: Homo sapiens
Source: Alliance of Genome Resources disease annotations
Evidence codes: IAGP association of genotype and phenotype; IEA electronic annotation; IEP expression pattern

Associated genes (1):
- PTEN (phosphatase and tensin homolog): implicated, IAGP PMID:9140396; IAGP; IAGP PMID:17341483; 1 more | implicated via orthology, IEA based on Pten (Mmu) | marker, IEP PMID:16773562

Disease: Cowden syndrome 1
A Cowden syndrome that is characterized by macrocephaly, multiple noncancerous tumors and hamartomas, and dark freckles on the penis, and has material basis in heterozygous germline mutation in the PTEN gene on chromosome 10q23.
Identifier: DOID:0050657
Synonyms: BZS; CS; CWS1; macrocephaly, multiple lipomas and hemangiomata; macrocephaly, pseudopapilledema and multiple hemangiomas; macrocephaly, pseudopapilledema, and multiple hemangiomata
Parent terms: is a autosomal dominant disease; is a hemangioma; is a Cowden syndrome; is a Multiple Primary Neoplasms; is a Macrocephaly; is a Hereditary Neoplastic Syndromes
